Organism: Homo sapiens
Source: Enrichr library Rare Diseases AutoRIF ARCHS4 Predictions
Set type: genes associated with a disease
Resource: https://amp.pharm.mssm.edu/geneshot/

Genes (200):
APOM, CTNNB1, NECTIN4, RP3-399J4.4, SMLR1, UNC93A, FGL1, TF, LIPC, SERPINA1, APOA1, LRP6, RAB17, ALB, PERP, SEC24A, MIA2, ALDH6A1, SPTLC3, IDH1, ANG, MAT1A, UGT2B7, PTPRK, SLC35F5,
AADACL2, VTN, TMTC3, F2, PATJ, ABCG5, SAT1, AGT, HMGCS2, PGM3, APOA2, GPC3, HPX, AL109923.1, MBL2, RSPRY1, SERPINB13, SERPINA10, KLF5, CFI, HGD, SDC4, F11R, CDC42BPA, C3,
NHSL1, CTNND1, ERGIC2, RGN, EXPH5, CAPZA1, FGB, PPP6R3, MCHR2, HPR, SYNJ2, ACOX2, CPN1, FMO5, DLG1, UGT1A3, RNASE4, KIAA1671, SPTBN1, DSC3, C4A, AFP, PRODH2, PDZK1, SEMA4G,
RP11-903H12.5, FNIP1, PRKAB2, DENND2C, TRA2A, RBP4, LCOR, NIPAL1, EML4, EIF2S3, DNAJC3, SLC12A2, TOR1AIP2, DSP, SACK1B, ESRP1, TMEM41B, DSG2, ACAA2, FGF12, ITIH2, HECTD1, S100A14, ADH6, POF1B,
CSNK1A1, C2, PCMTD1, FHIP1A, SLC39A14, CDH1, UNC79, LEAP2, UGT2B10, MST1P2, MLXIPL, F5, BPIFC, MYO1B, GSTA2, CCNC, TULP4, SCN7A, SLC31A1, CHP1, ABCA1, AMBP, SELENOP, GJB1, SERPIND1,
MTTP, SOAT2, C5, APOH, SERPINA7, SEC23A, OR7E7P, PTGR1, DSG1, PROC, HSD17B4, FGA, DST, ARF6, PAH, EHHADH, PPP1CB, SLC30A7, ERBB3, KRT77, AK4, SLC38A2, TFPI, ADH4, FMNL2,
AHSG, F11, ITIH3, PLA2G12B, HAPSTR1, CFB, CLCN3, HNF4A, CD2AP, GLUD1, BAG4, FTCD, SH3D19, SEC31A, STRN3, OCLN, PLG, FAM169A, GSTA1, INO80D, SLC30A10, A1CF, SERPINF2, LSM12, APOB,
RICTOR, RP11-407N17.3, RPL30P13, UBE2FP3, MYO5B, ARFGEF2, HPN, RNF128, ASGR2, TMEM33, F10, ASGR1, UBE4A, HAL, TJP1, PLD1, ACADSB, CGN, FGG, SLC13A5, LARP4B, PSME4, ARSL, GJA1, SAR1A

Gene set: Bile acid synthesis defect congenital 2
